PITX1
Homo sapiens, Harmonizome dataset JASPAR Predicted Human Transcription Factor Targets 2025

paired-like homeodomain 1. This gene encodes a member of the RIEG/PITX homeobox family, which is in the bicoid class of homeodomain proteins. Members of this family are involved in organ development and left-right asymmetry. This protein acts as a transcriptional regulator involved in basal and hormone-regulated activity of prolactin. [provided by RefSeq, Jul 2008] (NCBI Entrez Gene Database, 5307)

Link: https://ncbi.nlm.nih.gov/gene/5307
Set type: transcription factor
Association: target gene-transcription factor associations predicted using known transcription factor binding site motifs
Measurement: association by computational motif search

Genes (834):
H4C15, SLC39A13-AS1, H3C7, SPDYE8, ARL9, CRCP, TMCO2, MAP1LC3C, FAM25G, GORAB, RGS18, DEFB119, FSD1L, WDR70, OR5C1, NLRP4, SH3BP5, HSD17B3, RRAS2, MRPL13, RCCD1, SPATA17, ZNF843, DCAF10, CDPF1,
UFC1, RPS9, VN1R5, CDK12, PCDHB11, CRIPTO3, CD52, MED25, VPS72, PCDHGA6, PRAMEF26, ACTR3, EVA1A, DDI2, SNRPE, SELENOT, ATP6V1G3, SYT12, PGK2, FMO4, RNASE6, THOC3, LOXL1, KNL1, ZACN,
DSCAM, UBAP1L, CTSB, TPSB2, APOH, SLC44A5, TRAPPC8, EFHD1, NEIL1, PTPRA, CCDC200, OR4N2, FANCG, CDC42EP1, MMP12, SMG8, SLC27A1, CAPN1, MBLAC1, GLT6D1, TTC24, EXOSC3, FZD9, SPAG4, UQCRC1,
MLST8, RAB26, GTF3C6, GTF2E2, PKD1L2, ITIH1, CARHSP1, ZNF83, ADCK1, ZNF212, RPP14, NOP2, HTD2, TEX13D, AADACL2, ZSWIM1, TLCD3B, GABRR3, GPATCH1, TRIM43B, CORO7-PAM16, TRIM64, MAP1LC3A, SPDYE18, MAVS,
EPB41L1, OR12D2, BTN3A1, IFIT3, TNPO2, NMRK2, CCL18, KLK13, ULBP2, TARM1, SORBS3, TMUB2, PRKCG, PHGDH, WDR82, VPS37B, DUSP14, ATP1B2, RRAD, MCF2, IL22RA2, F11R, SRGAP2, LECT2, FAM240A,
TLN1, IGFLR1, PRDX4, ATP6V1B2, SEC23A, CTSC, UBTFL1, MESP2, ALG13, ATMIN, ZNF254, CREB3L4, RAB37, PLOD1, ASCC1, OR14A16, ZNF534, OR11H4, MAGEB16, UTP11, ISY1-RAB43, DYTN, ASB18, TMIGD1, FPGT-TNNI3K,
TMA7, IHO1, ZNF229, SLC14A2, ENTHD1, CELA2A, TVP23C-CDRT4, BRSK1, CHD9NB, SANBR, GRIK5, FRAT1, PI16, CLCN6, ARHGEF9, DEFB104A, HECA, KRR1, H3C13, TRIM49B, GASK1B, NOCT, FAM110A, HCLS1, PRSS58,
THSD4, NEK2, UGT2A3, OR8S1, STEAP1, CDH26, HTR3E, PROC, DNAJC15, DTX4, KCNH5, SLC28A3, KLRC4, SYTL1, AGTR1, SRRM1, SIDT1, TSLP, HYPK, COL14A1, ESPL1, SOCS4, ST6GALNAC5, BPNT1, RAB33B,
PRAMEF5, HEPN1, PDE8B, CCL13, RPL15, RBMS3, REG4, ARR3, GON4L, OR6N2, RNF26, SUPT5H, AKR1C4, IRAG2, SNX24, THBS2, ABCG1, RPS16, KLHL12, SPDYE11, ABHD13, PCGF3, RLF, LIMK1, HAUS1,
RLN3, ZNF292, GSC2, NAA16, APOL5, CDC42SE1, PARP9, CUTC, ATCAY, WDR13, ZBED11, DDIAS, GIPC3, MUC20, GNG14, COX5A, MAP1S, SMIM47, NPPC, EIF4B, TAF1L, TMEM39B, CD37, PPP1R9B, SPDYE17,
PRICKLE3, MEIOB, SPCS1, SLC35G6, SCARB1, ZNF154, ZNF157, RBM8A, CAMSAP3, MAGIX, LGALS3, AKAP14, G3BP2, TARDBP, OR4D9, NDEL1, ATP5F1A, RPS15, SNORC, ATP6V0A2, PIGL, PRAMEF13, PSMD8, ZNF723, RPL11,
RLIG1, CLEC4C, PPP4C, WDR93, PLA2G4C, FFAR2, SPDYE12, KCNS1, RPL14, CFAP418, NANOGNB, ERICH5, DGCR8, PRAMEF14, COX6B1, RPGRIP1L, RPL5, POLR3E, PPP1R15A, SCGB2A1, TUBB8B, FKBPL, GABPB2, SUN3, LAP3,
AMHR2, CARNS1, DEDD2, SEC14L2, PEX11A, GLTPD2, ALAD, TAF5, EVPLL, ODF4, SCAP, CCR2, MCTS2, KCNN1, GASK1A, KAZALD1, STIM1, TIMELESS, BRS3, SRGN, ZNF234, IKZF2, TCEAL7, TMEM268, ITGB4,
ZNF575, DPPA3, ITGB1BP2, VSTM1, GGTLC1, LYG1, ATG101, NEIL2, F2RL2, CPSF2, CCDC174, PELI2, ELSPBP1, ASB16, KLB, COPS5, NFKB2, TAS2R8, FRRS1, TSPO2, SASH1, DDIT3, NME2, CUL5, CFAP47,
ARHGAP8, SPMIP5, SERPINA3, GTF3C1, AAR2, STXBP1, PNPLA3, FMR1NB, ZNF444, TRIM38, UNG, NUDT19, GRIA2, TMEM74, SMOX, GPR171, NPM1, SRSF9, SACK1A, EI24, GALNT6, TMEM94, IL32, ADGRE2, UBOX5,
MCCC1, FDCSP, OR7A10, SCARA3, FNDC9, PDP2, HEXD, LURAP1, SYT16, MEAK7, SPACA5B, REEP6, RBM19, TAF13, PM20D1, GET1, PSPN, CALCOCO2, ZNF500, BLOC1S1, ECSIT, UPK3B, SLC49A4, PPP5C, AKR1B10,
ZNF3, FURIN, CD200, SERHL2, ZC4H2, GSTA5, CTHRC1, RNF207, ATIC, LAMB1, RFX2, CYSRT1, SPDYE16, NDUFS3, PCSK4, CPNE2, COMMD3-BMI1, ANKLE1, OAS2, DIS3L, RPS27A, INHBC, MFAP5, MED11, LEKR1,
BBC3, SMUG1, BDP1, IFNL1, NAA35, DCAF4L1, RBM17, PCDHA6, CCDC18, TMTC3, ZNF583, ASIC5, L1TD1, MOSPD3, TM4SF20, PLIN2, KRT24, MTBP, OR4F3, CEP290, RFXANK, SPMIP11, KCNJ6, PGAM4, ZNF492,
SLC26A7, IFI44L, HSPBAP1, MAP4K2, LPO, ZYG11B, CFAP73, CDCA4, PLPP6, SNU13, DEFB131A, MYADM, OTOA, ANKAR, MED9, PRR27, MRPS17, HMBS, MAST2, SMCO2, RPGRIP1, RGPD2, ITGB5, RHOJ, PIMREG,
RRH, ACSM5, CFAP300, CXCR1, CCDC159, SVBP, ATP6V0A1, PLBD2, HDAC1, SMAD3, EXTL3, ILRUN, LHFPL5, BRWD1, DDHD2, SUCNR1, ZKSCAN4, SLC29A1, TMED2, GARIN1A, NPFFR2, ERMAP, LGALS3BP, PLAU, KRTAP5-2,
OR13C8, CYP2D7, CIROZ, HMGB4, OR1L1, LCN12, GPHB5, MPZ, RRP12, SPATA31H1, GPATCH2, COMMD3, RNGTT, WASL-DT, SEC24A, ECHDC1, CLCN3, LRRC37A3, ZNF609, CSNK2A3, GSDMC, VRK1, SLC39A5, RBL2, DCN,
PLBD1, SIL1, AEBP2, ATAT1, MFAP2, ST3GAL4, ZNF784, ARHGEF6, NBDY, RSPH9, FBXO4, NRDE2, RPL13A, RAD51B, SRRM5, LTA, APLF, ZNF260, EIF4EBP2, SPINT1, CIMIP2A, NDUFB4, ITPR1, FDXACB1, OR2T5,
CTSS, NCOA7, NCMAP, CNDP1, TLR4, PRDM1, NEUROD2, MIS12, KDM4B, ARHGEF7, RERG, DLK1, VIPR1, LRIT2, MIB2, MPLKIP, PLCB1, HSDL2, H2AC11, IL1A, RNF113A, NRIP3, LIPF, PTPRC, DDB2,
CLEC17A, UBXN4, ARHGAP15, SUGCT, RGS20, TAS1R2, HSD17B6, CFAP276, G3BP1, KCTD18, ZNF572, MRPL4, EEF1A1, SPMIP8, MCTS1, SPRR3, CHST11, KIF7, CROT, HFM1, PDIA5, LARP7, BCL11B, FAM161B, CD207,
PCDHGA11, TRIM49C, OR4F15, HIGD1B, CACHD1, TMEM8B, TMOD4, KCNK18, CDC26, SP8, CEP55, PRDM10, NDUFA1, NDUFA2, SMCR8, NNT, SLC15A2, NQO1, ELAPOR1, FAM3C, BCHE, LMO3, ERLIN2, ATXN7, COQ6,
TGIF2LY, TGIF2LX, ADAM20, SLC22A5, ZNF706, SRPX2, LYRM2, SRGAP2C, TMEM102, LLGL1, PIGU, FYTTD1, NRN1, CHST5, SLC22A14, ZSCAN4, PRKAG2, POGLUT3, OR2A5, MRLN, LIPC, OR6C74, PSMA8, BAG2, PAFAH1B1,
FUT3, HIKESHI, LAMP1, MIPOL1, PRPF4, SCLY, APOL6, MRPS23, NBPF8, SERPIND1, FAM90A26, SFI1, INSIG2, BUB1B-PAK6, TMOD1, RPN2, MIURF, ZMYM4, ZNG1F, LOC107985101, SLC2A2, OR6F1, CSN1S1, RAD17, DHX34,
MYL4, INSL4, KRCC1, TRIM51, EIF3C, TM4SF1, TBKBP1, DYRK1A, IDH1, SAMSN1, EPB41L5, XCL2, KCTD16, SH3BGRL, NRIP1, SIRPA, OR4K13, TTC1, PIKFYVE, GNAL, DHX35, FASN, FAM229B, KLKB1, SMIM10L1,
SLC5A7, COX7A2, TULP2, OR8D1, S100Z, FEZ2, RAP1B, LRRC28, TBC1D12, OR1Q1, MIER3, ESM1, TANK, CSRP1, OR1S1, IFNL2, PHC1, CEACAM21, SCTR, TRPC5OS, C1QTNF1, SLC38A4, TAFA4, RABL3, SLC35H1,
SLC19A2, BTN3A2, OPN1MW3, CT45A8, GML, COL4A2, ATP13A1, REPS1, ATP5IF1, SLC26A11, EIF2S3B, TPO, BANK1, IFNG, FMC1-LUC7L2, ZFC3H1, WDR45, AMER2, DISP1, CNPY1, SSR2, IL36R, FBLN7, GPR22, ZNF714,
OR6Y1, TRPC6, CELF2, CCP110, PCK1, NDRG4, OR56B2, FSBP, CDK1, ARHGEF10L, LMOD3, DNPEP, SPON1, MSRA, HLA-DQA1, ATP5PB, TRDN, VMP1, MYO3B, TMCO1, PFKM, AQP9, PRSS37, OR52N1, SNRPD2,
PRAMEF33, COPS2, ZC3H12D, RAD54L, FCRLA, RPL36A-HNRNPH2, HIVEP1, MGARP, PMEL, STX17, PTCHD4, ELOVL6, CACYBP, FNDC3B, CHPT1, ZNF710, OR2AG1, FAM43A, UCK2, HNF1A, RNF180, PDE6H, CCNB1IP1, TSLIG1, GNL2,
RABGAP1L, PHF11, GULP1, NEK9, ASB11, ACKR4, MMP3, EIF3F, SPINT4, DCST2, POLR1E, DCST1, VCL, SYT1, PROM2, NEK7, BRDT, BICRAL, AMBN, MBOAT4, LRIT3, CXCL10, BTN3A3, GORASP2, OR4A15,
GLB1L3, IRGM, PARP15, NUF2, KLRC3, OR4L1, IMPG1, EXOSC5, C1QTNF9
